Organism: Homo sapiens
Source: Harmonizome dataset DisGeNET Gene-Disease Associations
Set type: disease
Association: gene-disease associations curated from genetic association studies
Measurement: genetic association by data aggregation from genome-wide association and other genetic association studies

Genes (8):
CKAP4, WNT3, PERP, TP63, OTX1, UVRAG, RPE65, TNF

Gene list: Bladder Exstrophy And Epispadias Complex
Link: https://www.disgenet.org/browser/0/1/0/C1838703
